NRBP2 (nuclear receptor binding protein 2)
Homo sapiens, KEA3, Cheng.KSIN library

Content: kinase-substrate interactions compiled by Cheng and colleagues

Substrates (5):
TRIP10 PER3 CBL SOX10 CAMKK1
